Organism: Drosophila melanogaster
Source: FlyEnrichr library GO Biological Process GeneRIF
Set type: genes linked to the term through PubMed papers that mention both

Genes (13):
- Dhc64C (Dynein heavy chain 64C)
- crb (crumbs)
- chb (chromosome bows)
- cnn (centrosomin)
- nudE (nudE)
- GM130 (Golgi matrix protein 130 kD)
- SAK (Sak kinase)
- shot (short stop)
- koi (klaroid)
- Lis-1 (Lissencephaly-1)
- klar (klarsicht)
- Plp (Pericentrin-like protein)
- mud (mushroom body defect)

Gene list: microtubule organizing center organization (GO:0031023)
